Organism: Danio rerio
Source: miRecords validated targets

Validated targets (2):
- hoxb3a (homeobox B3a): PMID 18167555
- hoxb1a (homeobox B1a): PMID 18167555

microRNA: miR-10a/b
